Organism: Saccharomyces cerevisiae S288C
Source: Gene Ontology annotations
Aspect: molecular function
Evidence codes: IBA biological aspect of ancestor; IDA direct assay; IEA electronic annotation; IGI genetic interaction

Genes annotated directly (2):
- PXL1 (Pxl1p): enables, IGI with RHO1 PMID:15215315
- RDI1 (Rdi1p): enables, IDA PMID:10066831; IEA; IBA

GO term: Rho GDP-dissociation inhibitor activity
Prevents the dissociation of GDP from the small GTPase Rho, thereby preventing GTP from binding.
Identifier: GO:0005094
Parent terms: is a GDP-dissociation inhibitor activity
